# mucus layer

Organism: Homo sapiens
Source: Gene Ontology annotations
Aspect: cellular component
Evidence codes: IDA direct assay; IEA electronic annotation; ISS sequence or structural similarity

An extracellular region part that consists of a protective layer of mucus secreted by epithelial cells lining tubular organs of the body such as the colon or secreted into fluids such as saliva. Mucus is a viscous slimy secretion consisting of mucins (i.e. highly glycosylated mucin proteins) and various inorganic salts dissolved in water, with suspended epithelial cells and leukocytes.

Genes annotated directly (6):
- ZG16 (zymogen granule protein 16): located in, IEA
- AKR1B10 (aldo-keto reductase family 1 member B10): is active in, IDA PMID:36966166
- ALDH1A1 (aldehyde dehydrogenase 1 family member A1): is active in, IDA PMID:36966166
- MUC5AC (mucin 5AC, oligomeric mucus/gel-forming): located in, IDA PMID:14749330
- ALDH3A1 (aldehyde dehydrogenase 3 family member A1): is active in, IDA PMID:36966166
- MUC2 (mucin 2, oligomeric mucus/gel-forming): is active in, ISS (part of intestine goblet cell)

Identifier: GO:0070701
Synonyms: mucous; mucous layer; mucus
Parent terms: is a cellular anatomical structure; part of extracellular region
Child terms with annotated genes: inner mucus layer (1); outer mucus layer (1)
